THRA (Homo sapiens): relations recorded in MSigDB transcription factor motif sets

THRA has its expression controlled by ATF1; ATF2; ATP12A; CEBPA; CEBPB; CEBPD; CUX1; E4F1; EBF2; EGR2; ESRRA; FOXA1; FOXC1; FOXF2; FOXN1; FOXO1; FOXO4; GCM1; GTF2A1; GTF2A2; HNF1A; HOXA4; MAZ; MEIS1; ONECUT1.
THRA has its expression controlled by PAX4; PAX5; PBX1; POU1F1; POU2F1; PTF1A; RFX1; SF1; SMAD4; SP1; TCF3; TFAP2A; TLX2; VDR; VSX1; ZBTB14; ZEB1; ZIC3.